GO term: Z disc
Species: Bos taurus
Database: Gene Ontology annotations
Description: Platelike region of a muscle sarcomere to which the plus ends of actin filaments are attached.
Identifier: GO:0030018
Synonyms: Z band; Z disk; Z line
Parent terms: is a cellular anatomical structure; part of I band
Aspect: cellular component
Evidence codes: IBA biological aspect of ancestor; IEA electronic annotation; ISA sequence alignment; ISS sequence or structural similarity

Genes annotated directly (10):
- CAPN3 (calpain 3): located in, ISS
- DES (desmin): is active in, IBA | located in, ISS; IEA
- DNAJB6 (DnaJ heat shock protein family (Hsp40) member B6): located in, ISS; IEA
- FHL2 (four and a half LIM domains 2): located in, ISS; IEA
- FKBP1A (FKBP prolyl isomerase 1A): located in, ISA PMID:11341768
- FKBP1B (FKBP prolyl isomerase 1B): located in, ISA PMID:12508222
- GGPS1 (geranylgeranyl diphosphate synthase 1): located in, ISS; IEA
- MYOZ1 (myozenin 1): located in, IEA | is active in, IBA
- MYPN (myopalladin): colocalizes with, IEA | located in, IEA
- NEBL (nebulette): is active in, IBA | located in, IEA; ISS

Genes annotated directly: located in, IEA (48):
- GLRX3 (glutaredoxin 3)
- CAVIN4 (caveolae associated protein 4)
- SCN5A (sodium voltage-gated channel alpha subunit 5)
- CFL2 (cofilin 2)
- IGFN1 (immunoglobulin like and fibronectin type III domain containing 1)
- PPP3CA (protein phosphatase 3 catalytic subunit alpha)
- ATP2B4 (ATPase plasma membrane Ca2+ transporting 4)
- SYNE2 (spectrin repeat containing nuclear envelope protein 2)
- PARVA (parvin alpha)
- ASB2 (ankyrin repeat and SOCS box containing 2)
- SMN2 (survival of motor neuron 2, centromeric)
- UNC45B (unc-45 myosin chaperone B)
- KRT19 (keratin 19)
- PARVB (parvin beta)
- PPP1R12B (protein phosphatase 1 regulatory subunit 12B)
- KCNN3 (potassium calcium-activated channel subfamily N member 3)
- HSPB1 (heat shock protein family B (small) member 1)
- PPP2R5A (protein phosphatase 2 regulatory subunit B'alpha)
- SCN3B (sodium voltage-gated channel beta subunit 3)
- SCN1A (sodium voltage-gated channel alpha subunit 1)
- MYO18B (myosin XVIIIB)
- JUP (junction plakoglobin)
- FBP2 (fructose-bisphosphatase 2)
- AKAP4 (A-kinase anchoring protein 4)
- JPH1 (junctophilin 1)
- PPP3CB (protein phosphatase 3 catalytic subunit beta)
- XIRP2 (xin actin binding repeat containing 2)
- NRAP (nebulin related anchoring protein)
- NOS1 (nitric oxide synthase 1)
- DNAJB4 (DnaJ heat shock protein family (Hsp40) member B4)
- DST (dystonin)
- MYL12B (myosin, light chain 12B, regulatory)
- KY (kyphoscoliosis peptidase)
- FBXL22 (F-box and leucine rich repeat protein 22)
- SYNPO2 (synaptopodin 2)
- JPH2 (junctophilin 2)
- TRIM54 (tripartite motif containing 54)
- NEB (nebulin)
- TRIM63 (tripartite motif containing 63)
- MYH7 (myosin heavy chain 7)
- BMP10 (bone morphogenetic protein 10)
- FHL3 (four and a half LIM domains 3)
- MYOZ3 (myozenin 3)
- BAG3 (BAG cochaperone 3)
- KCNN2 (potassium calcium-activated channel subfamily N member 2)
- KCNN1 (potassium calcium-activated channel subfamily N member 1)
- MYOT (myotilin)
- PPP1R12A (protein phosphatase 1 regulatory subunit 12A)

Genes annotated directly: is active in, IBA | located in, IEA (13):
- ITGB1BP2 (integrin subunit beta 1 binding protein 2)
- TCAP (titin-cap)
- MYOZ2 (myozenin 2)
- ACTN3 (actinin alpha 3)
- NEXN (nexilin F-actin binding protein)
- PDLIM1 (PDZ and LIM domain 1)
- PALLD (palladin, cytoskeletal associated protein)
- PDLIM3 (PDZ and LIM domain 3)
- ACTN1 (actinin alpha 1)
- LDB3 (LIM domain binding 3)
- RYR2 (ryanodine receptor 2)
- CSRP3 (cysteine and glycine rich protein 3)
- ACTN2 (actinin alpha 2)

Genes annotated directly: is active in, IBA (11):
- SYNPO2L (synaptopodin 2 like)
- PDLIM7 (PDZ and LIM domain 7)
- C28H10orf71 (chromosome 28 C10orf71 homolog)
- PDLIM4 (PDZ and LIM domain 4)
- PDLIM2 (PDZ and LIM domain 2)
- ACTN4 (actinin alpha 4)
- SYNPO (synaptopodin)
- STUB1 (STIP1 homology and U-box containing protein 1)
- CSRP2 (cysteine and glycine rich protein 2)
- CSRP1 (cysteine and glycine rich protein 1)
- RYR1 (ryanodine receptor 1)
